Gene set: von Willebrand Disease, Type 1
Species: Homo sapiens
Database: Enrichr library DisGeNET
Set type: genes associated with a disease
Resource: https://www.disgenet.org

Genes (13):
- ABO (ABO, alpha 1-3-N-acetylgalactosaminyltransferase and alpha 1-3-galactosyltransferase)
- ADAMTS13 (ADAM metallopeptidase with thrombospondin type 1 motif 13)
- CLEC4M (C-type lectin domain family 4 member M)
- COX8A (cytochrome c oxidase subunit 8A)
- F11 (coagulation factor XI)
- F8 (coagulation factor VIII)
- GP6 (glycoprotein VI platelet)
- HPSE (heparanase)
- ITGA2 (integrin subunit alpha 2)
- QRSL1 (glutaminyl-tRNA amidotransferase subunit QRSL1)
- STX2 (syntaxin 2)
- STXBP5 (syntaxin binding protein 5)
- VWF (von Willebrand factor)
